Organism: Homo sapiens
Source: ChEA3 tissue library, retina
Content: genes co-expressed with the factor in samples of this tissue

Co-expressed genes (300):
ZNF606, ZNF211, ZNF737, ZIK1, ZNF763, ZNF776, ZNF304, DLG3, ZNF134, ZNF180, YPEL1, RTL5, CTPS2, ZNF781, ZNF260, ZNF146, ZNF671, RP5-981L23.2, ZNF711, DPY19L3, SPIN3, PJA1, NUDT11, SMARCE1, RBMX,
ARMCX1, ZNF253, RRAGB, ZIC3, ULK2, ARK2C, GPR173, PATZ1, RSPH14, TCEAL7, ZNF491, ZNF550, EPX, OLIG2, INSM1, MBTD1, ZNF112, SS18L1, ZNF222, ZNF302, PAXBP1, EIF3L, NINL, TTC3, ZMAT1,
TMEM121B, ZNF227, MSL1, ZNF24, TRO, GSTA4, ZFP1, PAFAH1B1, RAB28P5, DCAF7, ZNF254, ZNF420, C21orf91, VANGL2, MMD, ZNF22, ZNF607, DNALI1, ZSWIM3, ZCCHC18, CDH20, PCDH19, SHD, ZNF175, GPRASP3,
ZNF559, ANP32A, ZFP30, SRSF5, ZSCAN2, CES5AP1, HSBP1, CTD-3018O17.5, SUGP2, ZNF551, SEZ6L, DDX17, ZNF558, PRPSAP2, ZNF181, ZNF610, PLP1, LUC7L3, ZNF404, RND2, COIL, PAK5, IPO5P1, ZNF738, HMGN1,
CASC3, ZNF461, EIF4A2, ZFP90, ZNF154, CHRNB4, AC006116.22, VN1R108P, OFD1, RPL22, TEX14BP, ING4, ZNF133, ZNF397, RP4-669P10.19, SLC7A3, KLHL7, WSB1, ZNF443, DNMT3B, MKS1, ZNF532, RPS3A, PARP16, RBM39,
ZNF664, NREP, GTF2IP4, HSDL1, NYNRIN, ZNF512, ZNF350, SRSF6, LAMTOR3, TSPYL4, TMSB15B, DCTN4, ZKSCAN2, ZSCAN26, UBE2E3, ZNF708, H3-3A, RPAIN, CDK5R1, CECR2, BEX4, SEPTIN3, TMEM35A, ZNF821, PHC1,
MAGEE2, ZNF417, HMG20A, HTATSF1, MAGOH2P, ZNF337, TMSB15A, SMIM17, WDR82, CBX1, BNIP3P9, RTL6, GOLGA6L9, MEX3A, CENPVL1, RP11-141O19.1, RPS11, H1-0, TAF9B, DACH2, MTMR4, NCAN, ZNF329, ZCCHC12, GPCPD1,
HNRNPA1, GPRASP2, NEXMIF, KDM6A, INTS6L, ZNF582, ZNF528, PIP4K2B, ZBTB33, LGI4, CFDP1, ZNF586, LYSMD4, TRAPPC13P1, RBM4B, CRNKL1, PI4KAP2, ELP2, WDR48, ZNF160, ZNF266, MAGED4, LRCH2, NXF2B, ZNF32,
VEZF1, AMZ2P1, RHBDL3, CSRNP2, KIZ, HNRNPK, ZNF232, PCYT1B, CD24, NOVA2, ZNF841, CERK, ZBED5, POLR3F, LTN1, CEP95, KDM3A, ZBTB26, NALF2, MT-CO3, KCTD15, DYNC1I2, ZNF136, LRRC37B, ZBTB5,
VTA1, MUM1, RPL7, NUDT21, ZNF614, EIF4G2, PREX1, MEAF6, ZNF334, TCP11X2, ADAMTS18, CARD8, CLK1, HDAC6, TMEM167A, STX16-NPEPL1, PBX2, VSTM2B, SNN, GSE1, DACH1, ZNF833P, MIS12, CHKB, CH17-258A22.4,
FAM219B, DCX, CPXM1, UBA2, ZNF565, CLDND1, MSI2, HMGN2P15, RP11-242D8.2, KIAA0408, RP11-835E18.4, RP11-255H23.2, PAK3, DHX40, THOC1, TSTD2, MAP2K4, CGGBP1, IREB2, MAGED4B, DNAAF9, TSPYL3, AASDHPPT, KLF13, ZNF577,
RHOT1, ZNF521, H2BW2, TMTC4, RFPL3S, RNF38, RP11-266L9.6, ASXL3, ADNP, ATAT1, PLCG1, IFT27, POLI, ZNF45, FNBP1L, MYEF2, MARCKSL1, GDPD1, ZFP3, GABPA, DDX5, TM6SF2, HIC2, KLHL14, LUC7L

Transcription factor: ZNF627 (zinc finger protein 627)
